Organism: Homo sapiens
Source: Harmonizome dataset HMDB Metabolites of Enzymes
Set type: metabolite
Association: protein-metabolite associations by manual literature curation
Measurement: association by literature curation

Genes (34):
CD36, MOGAT1, CES1, DGAT2, APOC3, LPL, MTTP, APOB, APOE, CETP, LIPG, P4HB, APOA5, SLC27A1, LIPA, PNLIP, MGLL, CPT1A, LIPC, APOA1, CPT2, MOGAT2, PNLIPRP1, DGAT1, LIPF,
CEL, LIPE, MOGAT3, PLB1, CPT1B, PNLIPRP2, PNPLA3, APOA4, PNPLA4

Gene set: TG(18:4(6Z,9Z,12Z,15Z)/16:0/20:5(5Z,8Z,11Z,14Z,17Z))
Link: http://www.hmdb.ca/metabolites/HMDB55371
